Organism: Homo sapiens
Source: Enrichr library Enrichr Users Contributed Lists 2020
Set type: gene lists contributed by users
Resource: https://maayanlab.cloud/Enrichr

Genes (131):
HHEX PIR PHKA2 MIDN IGFALS SEC22C MCAM LYPD6B SNX8 GNL3L RANGRF PCCB WASF1 MAK16 LIPH PLA1A NOD1 ZDHHC15 NDEL1 HMGA1 CD248 TPST1 SI SEMA4A PARD6G
PLK2 PIM3 DPPA4 BNC2 ZDHHC9 THOC3 PIP4K2B GTF3C4 SMPDL3B PBX2 NANS XKR5 ITPKA ITGB7 PIP4K2A RNF44 CD109 RAVER1 GEMIN4 RARG ZRANB3 HDC VEGFB TUFM NR6A1
EPHX2 RDH11 GABARAPL3 RFX2 TBC1D15 CNTLN KLHL21 SMAP2 IGF2BP3 ITGB5 MDN1 RBP1 GABARAPL1 PMM1 PLCXD1 UBE4B ESRRB CCDC3 DCPS STK39 SLC25A1 PARP1 NLRP14 EML4 INTS12
ABI3 SMARCE1 ANP32A ZC4H2 RPS6KA3 SLC27A1 STXBP1 TBCEL IRF9 B3GALT6 PCYT1B GLDC EIF2AK2 SLC1A3 TSPAN17 CHST8 PAOX CERCAM DHODH HERC4 IDH3A OVCA2 ZFAND1 MBOAT2 UTY
L1TD1 RAB27A SYT9 POLR3B CTF1 THBS3 AFF1 LY6G6E ACOT9 TPD52 KCNK2 MSH2 IL17RD PLXDC1 PDCL ANP32CP BCKDHA ACADSB BCKDHB EI24 SRP72 DDAH2 MAPRE2 SERTAD4 GBX2
APPL2 KATNB1 DEK PAPSS1 NQO1 IDH2

Gene list: ICM gene expression data
